Organism: Homo sapiens
Source: Harmonizome dataset GeneSigDB Published Gene Signatures
Set type: PubMedID
Association: gene-PubMedID associations by PubMedID of publication reporting gene signature
Measurement: association by data aggregation

Genes (25):
- ANXA1 (annexin A1)
- ARC (activity regulated cytoskeleton associated protein)
- ATF3 (activating transcription factor 3)
- CGA (glycoprotein hormones, alpha polypeptide)
- CLU (clusterin)
- DHRS2 (dehydrogenase/reductase 2)
- FOS (Fos proto-oncogene, AP-1 transcription factor subunit)
- FOSL2 (FOS like 2, AP-1 transcription factor subunit)
- GADD45B (growth arrest and DNA damage inducible beta)
- GAGE12G (G antigen 12G)
- GAGE12I (G antigen 12I)
- GAGE2C (G antigen 2C)
- H2AC19 (H2A clustered histone 19)
- HSPA1A (heat shock protein family A (Hsp70) member 1A)
- LGALS1 (galectin 1)
- MMP12 (matrix metallopeptidase 12)
- NTS (neurotensin)
- PPP1R15A (protein phosphatase 1 regulatory subunit 15A)
- SNAI1 (snail family transcriptional repressor 1)
- SPANXA1 (sperm protein associated with the nucleus, X-linked, family member A1)
- SPANXC (SPANX family member C)
- SSX1 (SSX family member 1)
- STXBP6 (syntaxin binding protein 6)
- TEX14 (testis expressed 14, intercellular bridge forming factor)
- TMEM184B (transmembrane protein 184B)

Gene set: 17709385-Table1
Study: PMID:17709385
Link: http://genesigdb.org/genesigdb/signaturedetail.jsp?signatureId=17709385-Table1
